LPAR5 (Homo sapiens): relations recorded in curated interaction databases

LPAR5 interacts with PIK3CB (IntAct) [PMID 33540491]; RNF123 (BioGRID) [PMID 29676528]; TOP3B (BioGRID) [PMID 35748872].